Organism: Mus musculus
Source: MSigDB 2026.2.Mm, GO biological process

Members (11):
Tlr9 Mrln Atp2a1 Erln Pln Zfas1 Sln Rgn Strit1 Arln Vmp1

Gene list: GOBP_REGULATION_OF_ATPASE_COUPLED_CALCIUM_TRANSMEMBRANE_TRANSPORTER_ACTIVITY
regulation of ATPase-coupled calcium transmembrane transporter activity
Exact source: GO:1901894
